response to prostaglandin e
Homo sapiens, Harmonizome dataset GO Biological Process Annotations

Any process that results in a change in state or activity of a cell or an organism (in terms of movement, secretion, enzyme production, gene expression, etc.) as a result of a prostagladin E stimulus. (Gene Ontology, GO_0034695)

Link: http://amigo.geneontology.org/amigo/term/GO:0034695
Set type: biological process
Association: gene-biological process associations from curated gene annotations
Measurement: association by literature curation

Genes (15):
- TGFBR3 (transforming growth factor beta receptor 3)
- ADCY6 (adenylate cyclase 6)
- CCL21 (C-C motif chemokine ligand 21)
- AANAT (aralkylamine N-acetyltransferase)
- CCL19 (C-C motif chemokine ligand 19)
- OXT (oxytocin/neurophysin I prepropeptide)
- TNFSF4 (TNF superfamily member 4)
- GNB1 (G protein subunit beta 1)
- CCR7 (C-C motif chemokine receptor 7)
- PPARG (peroxisome proliferator activated receptor gamma)
- PAX6 (paired box 6)
- SERPINA7 (serpin family A member 7)
- PTGER2 (prostaglandin E receptor 2)
- SFRP1 (secreted frizzled related protein 1)
- GNG2 (G protein subunit gamma 2)
